# GTF2F1 (general transcription factor IIF subunit 1) (part 1 of 6)

Organism: Homo sapiens
Source: GTRD 20.06
Method: at least one ChIP-seq meta-cluster of the factor in the promoter, -1000 to +100 bp from the transcription start site

Bound genes (16966):
A1BG, A1BG-AS1, A2M, A2M-AS1, AAAS, AACS, AADACP1, AADAT, AAGAB, AAK1, AAMDC, AAMP, AANAT, AAR2, AARD, AARS1, AARS2, AARSD1, AASDH, AASDHPPT, AATBC, AATF, ABAT, ABCA1, ABCA11P,
ABCA13, ABCA15P, ABCA17P, ABCA2, ABCA3, ABCA4, ABCA5, ABCA7, ABCA8, ABCB10, ABCB6, ABCB7, ABCB8, ABCB9, ABCC10, ABCC11, ABCC12, ABCC3, ABCC4, ABCC5, ABCC5-AS1, ABCD1, ABCD3, ABCD4, ABCE1,
ABCF1, ABCF2, ABCF3, ABCG8, ABHD10, ABHD11, ABHD12, ABHD13, ABHD14A, ABHD14A-ACY1, ABHD14B, ABHD15, ABHD16A, ABHD17A, ABHD17B, ABHD18, ABHD2, ABHD3, ABHD4, ABHD5, ABHD6, ABHD8, ABI1, ABI2, ABI3,
ABITRAM, ABL1, ABL2, ABLIM1, ABLIM2, ABLIM3, ABR, ABRAXAS1, ABRAXAS2, ABT1, ABTB1, ABTB2, ABTB3, AC000035.1, AC001226.1, AC002128.2, AC002310.2, AC002310.4, AC002470.1, AC003101.2, AC003102.1, AC004233.1, AC004233.2, AC004233.3, AC004241.4,
AC004257.1, AC004522.3, AC004771.3, AC004771.4, AC004803.1, AC004825.2, AC004832.4, AC004839.2, AC004854.2, AC004895.1, AC004908.2, AC005013.1, AC005225.2, AC005256.1, AC005280.1, AC005288.1, AC005324.5, AC005329.2, AC005329.3, AC005332.1, AC005332.4, AC005342.1, AC005379.1, AC005391.1, AC005519.1,
AC005523.1, AC005540.1, AC005562.1, AC005606.2, AC005614.1, AC005618.1, AC005625.1, AC005696.1, AC005696.2, AC005736.2, AC005746.2, AC005759.1, AC005779.2, AC005786.2, AC005906.2, AC005920.1, AC005920.4, AC005972.1, AC005972.3, AC006111.1, AC006116.9, AC006213.2, AC006238.1, AC006449.2, AC006449.6,
AC006483.2, AC006511.4, AC006538.1, AC006547.2, AC006547.3, AC007029.1, AC007249.1, AC007250.1, AC007349.2, AC007405.2, AC007405.3, AC007493.2, AC007601.2, AC007637.1, AC007656.2, AC007686.3, AC007834.1, AC007881.3, AC007950.2, AC007952.4, AC007993.2, AC008060.2, AC008115.3, AC008403.3, AC008406.3,
AC008438.2, AC008440.3, AC008443.3, AC008443.4, AC008494.3, AC008522.1, AC008543.5, AC008569.1, AC008572.1, AC008608.2, AC008641.1, AC008667.4, AC008686.1, AC008734.2, AC008735.1, AC008736.2, AC008738.1, AC008750.5, AC008763.1, AC008825.1, AC008870.1, AC008875.1, AC008897.2, AC009086.2, AC009093.6,
AC009097.4, AC009118.2, AC009126.1, AC009133.2, AC009133.4, AC009163.7, AC009271.1, AC009309.1, AC009403.2, AC009407.1, AC009495.3, AC009509.2, AC009560.1, AC009570.1, AC009720.1, AC009812.1, AC009831.1, AC009961.1, AC010198.1, AC010271.2, AC010319.3, AC010319.5, AC010325.2, AC010327.5, AC010333.3,
AC010336.1, AC010336.2, AC010336.3, AC010336.6, AC010422.2, AC010487.3, AC010504.1, AC010525.1, AC010547.2, AC010595.1, AC010654.1, AC010719.1, AC010735.2, AC010761.2, AC010761.5, AC010907.2, AC010913.1, AC010973.2, AC010976.1, AC010997.3, AC011005.4, AC011374.1, AC011445.2, AC011462.2, AC011466.1,
AC011468.5, AC011479.3, AC011481.1, AC011495.3, AC011498.1, AC011498.6, AC011500.3, AC011511.3, AC011815.1, AC012038.1, AC012065.1, AC012306.2, AC012307.1, AC012313.7, AC012313.9, AC012358.3, AC012366.1, AC012456.2, AC012485.1, AC012508.1, AC012615.1, AC012615.2, AC012615.4, AC012676.3, AC013394.1,
AC013452.2, AC013549.3, AC013565.3, AC013762.1, AC015574.1, AC015631.1, AC015712.1, AC015726.1, AC015795.1, AC015802.4, AC015802.5, AC015813.1, AC015849.2, AC015871.4, AC015908.4, AC015912.3, AC015917.2, AC015967.1, AC015977.2, AC016027.1, AC016257.1, AC016405.2, AC016586.1, AC016737.2, AC016738.1,
AC016773.1, AC016831.1, AC016876.3, AC017083.1, AC017104.1, AC017104.3, AC018358.1, AC018521.2, AC018521.3, AC018653.3, AC018755.1, AC018761.2, AC019131.1, AC019254.1, AC019349.1, AC020656.1, AC020656.2, AC020765.2, AC020907.4, AC020910.5, AC020922.4, AC020928.2, AC020978.4, AC021016.3, AC021188.1,
AC021549.1, AC021594.2, AC021979.2, AC022098.2, AC022098.4, AC022146.2, AC022154.1, AC022167.2, AC022201.2, AC022211.3, AC022364.1, AC022400.2, AC022509.3, AC022509.4, AC022511.1, AC022613.2, AC022706.1, AC022784.3, AC022916.1, AC023137.1, AC023300.1, AC023347.1, AC023509.3, AC023790.2, AC024575.1,
AC024651.2, AC025048.1, AC025165.5, AC025262.1, AC025271.3, AC025283.2, AC025287.2, AC025437.4, AC025442.1, AC025766.1, AC026191.1, AC026202.2, AC026458.2, AC026471.4, AC026495.1, AC026691.1, AC026770.1, AC026803.2, AC027031.2, AC027045.2, AC027088.1, AC027243.1, AC027243.2, AC027307.1, AC027644.3,
AC027682.6, AC027688.2, AC034102.3, AC034102.6, AC040170.1, AC040914.1, AC044849.1, AC048341.2, AC051619.6, AC051619.7, AC051619.8, AC051649.1, AC053503.5, AC055716.3, AC055717.2, AC055811.3, AC064801.1, AC064805.1, AC064807.3, AC064836.3, AC067750.1, AC067930.1, AC067969.2, AC068205.2, AC068389.2,
AC068418.1, AC068473.5, AC068580.1, AC068675.1, AC068724.1, AC068790.6, AC068831.6, AC068987.2, AC069148.1, AC069185.1, AC069213.1, AC073046.1, AC073263.2, AC073314.1, AC073389.1, AC073508.3, AC073896.4, AC073957.1, AC073957.2, AC074032.1, AC074044.1, AC074050.2, AC074135.1, AC074194.1, AC074212.1,
AC074286.1, AC074327.1, AC074344.2, AC078802.1, AC078846.1, AC078852.2, AC078909.1, AC078929.1, AC079174.1, AC079305.1, AC079305.3, AC079336.1, AC079336.4, AC079447.1, AC079790.1, AC079834.2, AC079949.1, AC079949.2, AC080013.5, AC080129.1, AC083843.2, AC083880.1, AC083900.1, AC084018.1, AC084024.3,
AC084125.1, AC084809.1, AC084864.1, AC087239.1, AC087276.2, AC087289.2, AC087388.1, AC087392.5, AC087623.2, AC087749.2, AC087752.3, AC090115.1, AC090360.1, AC090527.3, AC090607.5, AC090630.1, AC090753.1, AC090791.1, AC090826.2, AC090844.2, AC090912.1, AC091045.1, AC091062.1, AC091133.3, AC091153.4,
AC091212.1, AC091271.1, AC091564.2, AC091965.1, AC092068.2, AC092117.1, AC092119.2, AC092143.2, AC092171.4, AC092295.1, AC092431.1, AC092468.1, AC092535.4, AC092687.1, AC092720.1, AC092807.3, AC092941.2, AC092944.1, AC093152.1, AC093248.1, AC093249.2, AC093459.1, AC093503.1, AC093503.2, AC093512.1,
AC093523.1, AC093620.1, AC093627.3, AC093904.1, AC096649.1, AC097381.3, AC097532.2, AC098828.2, AC098850.2, AC099343.2, AC099508.1, AC099524.1, AC099684.3, AC099786.3, AC099811.5, AC100778.3, AC100835.1, AC103564.1, AC103591.3, AC103691.2, AC103724.3, AC103925.1, AC103952.1, AC104002.3, AC104123.1,
AC104187.1, AC104472.1, AC104521.1, AC104534.1, AC104564.3, AC104564.4, AC104662.2, AC104758.2, AC105020.6, AC105105.2, AC105137.2, AC105219.2, AC105935.1, AC106028.2, AC106037.3, AC106739.1, AC107373.2, AC107958.3, AC108134.2, AC108134.3, AC108488.1, AC108751.4, AC108752.1, AC108865.1, AC110285.5,
AC110285.6, AC110769.1, AC110769.2, AC111149.2, AC112220.2, AC112236.2, AC112907.1, AC112907.3, AC114271.1, AC114488.3, AC114489.1, AC114730.1, AC114803.1, AC114956.1, AC114956.3, AC115618.1, AC116021.1, AC116025.2, AC116351.2, AC117383.1, AC117394.2, AC118553.1, AC118658.1, AC118754.2, AC118755.2,
AC119427.1, AC120024.1, AC120498.6, AC120498.9, AC121338.1, AC121338.2, AC121757.1, AC121761.2, AC123595.2, AC124067.4, AC124276.1, AC124861.1, AC125494.1, AC126175.2, AC126696.1, AC126773.6, AC127002.2, AC127496.4, AC127496.5, AC127496.6, AC128687.2, AC128709.1, AC128709.3, AC129492.2, AC130343.2,
AC131212.1, AC131235.3, AC132872.1, AC132872.2, AC132872.3, AC132938.1, AC133550.3, AC133552.5, AC133919.1, AC133919.2, AC134043.2, AC134312.6, AC134349.1, AC134682.1, AC134772.1, AC135048.2, AC135048.3, AC135050.3, AC135050.5, AC135178.4, AC135782.3, AC136475.3, AC136475.5, AC136475.7, AC137590.2,
AC137630.3, AC137834.2, AC138028.5, AC138207.4, AC138230.1, AC138466.1, AC138512.1, AC139530.1, AC139887.4, AC140725.1, AC142472.1, AC144450.1, AC144836.1, AC145124.1, AC145207.2, AC145207.7, AC145285.3, AC145285.6, AC147067.1, AC211476.2, AC231533.1, AC233992.1, AC233992.3, AC239799.1, AC242426.2,
AC242426.3, AC243571.2, AC243585.2, AC243829.1, AC243965.2, AC244453.2, AC244517.11, AC245014.1, AC245014.3, AC245052.1, AC245100.6, AC245140.2, AC245519.1, AC245884.8, AC246785.3, AC254629.1, AC254633.1, ACAA1, ACAA2, ACACA, ACACB, ACAD10, ACAD11, ACAD8, ACAD9,
ACADM, ACADS, ACADSB, ACADVL, ACAP1, ACAP2, ACAP3, ACAT1, ACAT2, ACBD3, ACBD4, ACBD5, ACBD7, ACCS, ACD, ACER2, ACER3, ACHE, ACIN1, ACKR2, ACKR5, ACLY, ACO1, ACO2, ACOT1,
ACOT13, ACOT2, ACOT7, ACOT8, ACOT9, ACOX1, ACOX2, ACOX3, ACOXL, ACP1, ACP2, ACP3, ACP4, ACP6, ACSF3, ACSL1, ACSL3, ACSL4, ACSL5, ACSL6, ACSL6-AS1, ACSM1, ACSM3, ACSM5, ACSS2,
ACSS3, ACTB, ACTC1, ACTG1, ACTG1P25, ACTL6A, ACTL6B, ACTMAP, ACTN1, ACTN1-DT, ACTN2, ACTN3, ACTN4, ACTR1B, ACTR2, ACTR3, ACTR3B, ACTR3C, ACTR5, ACTR6, ACTR8, ACVR1, ACVR1C, ACVR2A, ACVR2B,
ACVR2B-AS1, ACVRL1, ACY1, ACY3, ACYP1, ACYP2, ADA, ADAM10, ADAM11, ADAM15, ADAM17, ADAM29, ADAM9, ADAMTS1, ADAMTS10, ADAMTS14, ADAMTS17, ADAMTS3, ADAMTS6, ADAMTS7, ADAMTS7P4, ADAMTSL4, ADAMTSL5, ADAP1, ADAP2,
ADAR, ADARB1, ADAT1, ADAT2, ADAT3, ADCK1, ADCK2, ADCK5, ADCY1, ADCY10P1, ADCY3, ADCY4, ADCY6, ADCY6-DT, ADCY7, ADCY9, ADCYAP1, ADD1, ADD2, ADD3, ADD3-AS1, ADGRA2, ADGRA3, ADGRB2, ADGRB3,
ADGRD1, ADGRE2, ADGRE3, ADGRE5, ADGRF1, ADGRF3, ADGRF4, ADGRG1, ADGRG3, ADGRG6, ADGRL1, ADGRL1-AS1, ADGRV1, ADH4, ADH5, ADH6, ADHFE1, ADI1, ADIPOR1, ADIPOR2, ADISSP, ADK, ADM, ADNP, ADNP-AS1,
ADNP2, ADO, ADORA1, ADORA2A, ADORA2A-AS1, ADPGK, ADPGK-AS1, ADPRHL1, ADPRM, ADPRS, ADRA1A, ADRA2B, ADRA2C, ADRM1, ADSL, ADSS1, ADSS2, AEBP2, AEN, AF067845.5, AF106564.1, AF111167.1, AF129075.2, AF129408.1, AF213884.3,
AFDN, AFF1, AFF4, AFF4-DT, AFG1L, AFG2A, AFG2B, AFG3L1P, AFG3L2, AFMID, AFTPH, AGA, AGAP1, AGAP2-AS1, AGAP3, AGBL2, AGBL3, AGBL5, AGBL5-AS1, AGFG1, AGFG2, AGGF1, AGK, AGK-DT, AGL,
AGMAT, AGO1, AGO2, AGO3, AGO4, AGPAT1, AGPAT2, AGPAT3, AGPAT4, AGPAT5, AGPS, AGPS-DT, AGRN, AGT, AGTPBP1, AGTRAP, AGXT, AHCTF1, AHCY, AHCYL1, AHCYL2, AHDC1, AHI1, AHI1-DT, AHNAK,
AHNAK2, AHRR, AHSA1, AHSA2P, AHSG, AIDA, AIF1L, AIFM1, AIFM2, AIG1, AIMP1, AIMP2, AIP, AIPL1, AIRIM, AJ003147.1, AJ009632.2, AJ011931.1, AJ239328.1, AJUBA, AK1, AK2, AK3, AK4, AK6,
AK7, AK9, AKAIN1, AKAP1, AKAP1-DT, AKAP10, AKAP11, AKAP12, AKAP17A, AKAP19, AKAP2, AKAP3, AKAP7, AKAP8, AKAP8L, AKAP9, AKIP1, AKIRIN1, AKIRIN2, AKNAD1, AKR1A1, AKR1B1, AKR1C1, AKR1C2, AKR1C3,
AKR1D1, AKR1E2, AKT1, AKT1S1, AKT2, AKT3, AKTIP, AL008635.1, AL008718.2, AL020997.2, AL021878.2, AL022157.1, AL022313.2, AL022322.1, AL022724.2, AL023803.3, AL023806.1, AL023881.1, AL031186.1, AL031432.3, AL031587.4, AL031665.2, AL031666.3, AL031710.2, AL031848.1,
AL031848.2, AL033504.1, AL033528.2, AL034428.1, AL034548.1, AL035420.3, AL035427.1, AL049597.2, AL049780.2, AL049796.1, AL049840.4, AL050320.1, AL050338.1, AL050403.2, AL078587.1, AL080276.2, AL109614.1, AL109811.4, AL109923.1, AL109945.1, AL117332.1, AL117335.1, AL117379.1, AL118522.1, AL118558.3,
AL121672.1, AL121761.1, AL121820.2, AL121906.1, AL121944.1, AL121992.2, AL122125.1, AL132712.1, AL132857.1, AL133343.1, AL133346.1, AL133396.2, AL133551.1, AL135905.1, AL136131.2, AL136131.3, AL136141.1, AL136172.1, AL136301.1, AL136309.4, AL136361.1, AL136376.1, AL137009.1, AL137060.3, AL137802.1,
AL137802.2, AL137856.1, AL138762.1, AL138831.1, AL138831.2, AL138895.1, AL138966.2, AL138995.1, AL139035.1, AL139099.4, AL139230.1, AL139246.4, AL139286.2, AL139287.1, AL139288.1, AL139383.1, AL139384.2, AL139412.1, AL139424.1, AL139807.1, AL157400.5, AL157414.1, AL157813.1, AL157888.1, AL157904.1,
AL158151.3, AL158152.2, AL158835.2, AL160291.1, AL160313.1, AL160408.2, AL161421.1, AL161640.1, AL161756.1, AL161772.1, AL161785.3, AL161937.1, AL162171.1, AL162231.2, AL162258.2, AL162274.1, AL162311.3, AL162386.2, AL162430.2, AL162497.1, AL162591.2, AL162595.2, AL162741.1, AL163953.1, AL353593.1,
AL353622.2, AL353708.1, AL353708.3, AL353747.2, AL353771.1, AL353801.3, AL353803.4, AL354707.1, AL354813.1, AL354892.1, AL354919.2, AL355001.2, AL355075.4, AL355297.2, AL355490.2, AL355803.1, AL356309.1, AL356310.1, AL356441.1, AL356488.2, AL356652.1, AL356740.3, AL356859.1, AL357033.3, AL357078.1,
AL357127.1, AL357314.1, AL358472.4, AL358473.1, AL358613.2, AL358933.1, AL359182.1, AL359258.2, AL359710.1, AL359711.2, AL359878.1, AL360012.1, AL360181.1, AL360182.2, AL365295.1, AL365356.4, AL365436.2, AL390066.1, AL390719.2, AL390860.1, AL390961.1, AL391069.3, AL392046.1, AL392172.1, AL442125.1,
AL442128.2, AL445248.1, AL445307.1, AL445490.1, AL445685.1, AL449266.1, AL450344.3, AL450992.1, AL451069.2, AL451085.1, AL499627.1, AL499627.2, AL512380.2, AL512598.1, AL512604.3, AL513211.1, AL513320.1, AL513327.1, AL583722.2, AL589739.1, AL589843.1, AL590133.1, AL590666.1, AL590714.1, AL590787.1,
AL591845.1, AL591926.5, AL592164.1, AL592166.1, AL592295.4, AL592402.1, AL592424.1, AL592494.2, AL596087.3, AL596094.1, AL606970.1, AL627171.1, AL645608.1, AL645608.5, AL645608.8, AL645939.4, AL645941.1, AL662844.4, AL672277.1, AL691403.2, AL691432.2, AL691482.3, AL731577.2, AL732314.4, AL732314.6,
AL807757.2, AL844908.1, ALAD, ALAS1, ALB, ALCAM, ALDH16A1, ALDH18A1, ALDH1A1, ALDH1A2, ALDH1B1, ALDH1L1, ALDH1L1-AS2, ALDH1L2, ALDH2, ALDH3A1, ALDH3A2, ALDH3B1, ALDH4A1, ALDH5A1, ALDH6A1, ALDH7A1, ALDH9A1, ALDOA, ALDOC,
ALG1, ALG10, ALG10B, ALG11, ALG12, ALG13, ALG14, ALG1L1P, ALG1L9P, ALG2, ALG3, ALG5, ALG6, ALG8, ALG9, ALKAL2, ALKBH1, ALKBH2, ALKBH3, ALKBH4, ALKBH5, ALKBH6, ALKBH7, ALKBH8, ALMS1,
ALOX12B, ALOX12P2, ALOX5, ALOXE3, ALPK3, ALPL, ALS2, ALS2CL, ALYREF, AMACR, AMBP, AMBRA1, AMD1, AMDHD1, AMDHD2, AMER1, AMFR, AMIGO2, AMMECR1, AMMECR1L, AMN, AMN1, AMN1-AS1, AMOTL1, AMOTL2,
AMPD2, AMPD3, AMZ2, AMZ2P1, ANAPC1, ANAPC10, ANAPC11, ANAPC13, ANAPC15, ANAPC16, ANAPC2, ANAPC4, ANAPC5, ANAPC7, ANG, ANGEL1, ANGEL2, ANGPTL1, ANGPTL6, ANGPTL8, ANK1, ANK2, ANKEF1, ANKFY1, ANKH,
ANKHD1, ANKHD1-DT, ANKHD1-EIF4EBP3, ANKIB1, ANKLE2, ANKMY1, ANKMY2, ANKRA2, ANKRD10, ANKRD11, ANKRD12, ANKRD13A, ANKRD13B, ANKRD13C, ANKRD13C-DT, ANKRD13D, ANKRD16, ANKRD17, ANKRD17-DT, ANKRD18B, ANKRD2, ANKRD20A11P, ANKRD20A5P, ANKRD23, ANKRD24,
ANKRD26, ANKRD27, ANKRD28, ANKRD31, ANKRD33B, ANKRD33BP1, ANKRD34A, ANKRD35, ANKRD36, ANKRD36B, ANKRD36BP2, ANKRD36C, ANKRD37, ANKRD39, ANKRD40, ANKRD42, ANKRD42-DT, ANKRD45, ANKRD46, ANKRD49, ANKRD50, ANKRD52, ANKRD53, ANKRD54, ANKRD6,
ANKRD63, ANKRD65, ANKRD7, ANKRD9, ANKS1A, ANKS3, ANKS4B, ANKS6, ANKUB1, ANKZF1, ANLN, ANO1, ANO10, ANO6, ANO7, ANO8, ANO9, ANP32A, ANP32B, ANP32E, ANPEP, ANTKMT, ANTXR1, ANTXR2, ANTXRL,
ANXA1, ANXA11, ANXA2, ANXA2R, ANXA2R-AS1, ANXA3, ANXA4, ANXA5, ANXA6, ANXA9, AOC2, AOC3, AOC4P, AOPEP, AOX1, AP000317.1, AP000347.2, AP000350.5, AP000547.3, AP000553.2, AP000640.1, AP000692.2, AP000757.2, AP000769.2, AP000781.1,
AP000864.1, AP000892.1, AP000894.3, AP000894.4, AP000936.1, AP000944.1, AP001062.2, AP001107.2, AP001107.3, AP001107.5, AP001160.2, AP001160.3, AP001178.1, AP001189.4, AP001267.1, AP001267.2, AP001269.4, AP001363.2, AP001412.1, AP001429.1, AP001432.1, AP001437.1, AP001453.1, AP001496.1, AP001619.1,
AP001893.3, AP001922.6, AP002433.1, AP002478.2, AP002761.2, AP002770.1, AP003031.1, AP003068.1, AP003068.3, AP003119.3, AP003396.3, AP003419.2, AP003419.3, AP003555.2, AP003559.1, AP003900.1, AP004609.1, AP004609.3, AP005137.2, AP005264.1, AP005329.3, AP006287.2, AP006621.1, AP006621.4, AP006623.1,
AP1AR, AP1B1, AP1G1, AP1G2, AP1M1, AP1M2, AP1S1, AP1S2, AP1S3, AP2A1, AP2A2, AP2B1, AP2M1, AP2S1, AP3B1, AP3B2, AP3D1, AP3M1, AP3M2, AP3S1, AP3S2, AP4B1, AP4E1, AP4M1, AP4S1,
AP5B1, AP5M1, AP5S1, AP5Z1, APAF1, APBA1, APBA2, APBA3, APBB1, APBB2, APBB3, APC, APC2, APCDD1, APEH, APEX1, APEX2, APH1A, APH1B, API5, APIP, APLF, APLN, APLP1, APLP2,
APMAP, APOA1, APOA2, APOA4, APOB, APOBEC3B, APOBEC3C, APOBEC3D, APOC2, APOC3, APOE, APOF, APOL1, APOL2, APOL4, APOL6, APOLD1, APOM, APOO, APOOL, APP, APP-DT, APPBP2, APPL1, APPL2,
APRT, APTR, APTX, AQP11, AQP3, AQP5, AQP5-AS1, AQP6, AQR, ARAP1, ARAP3, ARB2A, ARC, ARCN1, AREG, AREL1, ARF1, ARF3, ARF4, ARF5, ARF6, ARFGAP1, ARFGAP2, ARFGAP3, ARFGEF2,
ARFIP1, ARFIP2, ARFRP1, ARG1, ARG2, ARGLU1, ARHGAP1, ARHGAP11A, ARHGAP11B-DT, ARHGAP12, ARHGAP17, ARHGAP18, ARHGAP19, ARHGAP19-SLIT1, ARHGAP21, ARHGAP22, ARHGAP23, ARHGAP24, ARHGAP25, ARHGAP26, ARHGAP27, ARHGAP28, ARHGAP29-AS1, ARHGAP31-AS1, ARHGAP32,
ARHGAP33, ARHGAP4, ARHGAP40, ARHGAP42-AS1, ARHGAP44, ARHGAP45, ARHGAP5, ARHGAP9, ARHGDIA, ARHGEF1, ARHGEF10, ARHGEF10L, ARHGEF11, ARHGEF12, ARHGEF16, ARHGEF17, ARHGEF17-AS1, ARHGEF18, ARHGEF19, ARHGEF2, ARHGEF2-AS1, ARHGEF2-AS2, ARHGEF28, ARHGEF3, ARHGEF33,
ARHGEF37, ARHGEF39, ARHGEF40, ARHGEF6, ARHGEF7, ARID1A, ARID1B, ARID2, ARID3A, ARID3B, ARID3C, ARID4A, ARID4B, ARID5A, ARID5B, ARIH1, ARIH2, ARK2N, ARL1, ARL13B, ARL14EP, ARL14EPL, ARL15, ARL2, ARL2-SNX15,
ARL2BP, ARL3, ARL4A, ARL4D, ARL5A, ARL5AP3, ARL5B, ARL6, ARL6IP1, ARL6IP4, ARL6IP5, ARL6IP6, ARL8A, ARL8B, ARMC1, ARMC10, ARMC2, ARMC3, ARMC5, ARMC6, ARMC7, ARMC8, ARMC9, ARMCX5, ARMCX5-GPRASP2,
ARMCX6, ARMH1, ARMH3, ARMH4, ARNT, ARNT2, ARNT2-DT, ARPC1A, ARPC2, ARPC3, ARPC4, ARPC4-TTLL3, ARPC5, ARPC5L, ARPIN, ARPIN-AP3S2, ARPP19, ARRB1, ARRB2, ARRDC1, ARRDC1-AS1, ARRDC2, ARRDC3, ARRDC3-AS1, ARSA,
ARSB, ARSD, ARSG, ARSJ, ARSK, ART4, ART5, ARTN, ARV1, ARVCF, ARX, ASAH1, ASAH2B, ASAP1, ASAP2, ASAP3, ASB1, ASB10, ASB13, ASB16, ASB16-AS1, ASB6, ASB7, ASB8, ASCC1,
ASCC2, ASCC3, ASCL2, ASF1A, ASF1B, ASGR1, ASGR2, ASH1L, ASH2L, ASIC1, ASIC2, ASL, ASNS, ASNSD1, ASPDH, ASPG, ASPH, ASPHD1, ASPM, ASPNAT, ASPSCR1, ASRGL1, ASS1, ASTE1, ASTILCS,
ASTN2, ASXL1, ASXL2, ASXL3, ATAD2, ATAD2B, ATAD3A, ATAD3B, ATAD5, ATAT1, ATCAY, ATE1, ATF1, ATF2, ATF3, ATF4, ATF5, ATF6, ATF6-DT, ATF6B, ATF7, ATF7-NPFF, ATF7IP, ATF7IP2, ATG10,
ATG101, ATG12, ATG13, ATG14, ATG16L1, ATG16L2, ATG2A, ATG2B, ATG3, ATG4A, ATG4B, ATG4C, ATG4D, ATG5, ATG7, ATG9A, ATG9B, ATIC, ATL1, ATL2, ATL3, ATM, ATMIN, ATN1, ATOH8,
ATOSA, ATOSB, ATOX1, ATP10D, ATP11A, ATP11B, ATP11C, ATP13A1, ATP13A2, ATP13A3, ATP13A4, ATP1A1, ATP1A1-AS1, ATP1B1, ATP1B2, ATP1B3, ATP23, ATP2A1, ATP2A2, ATP2A3, ATP2B1, ATP2B1-AS1, ATP2B4, ATP2C1, ATP4A,
ATP5F1A, ATP5F1B, ATP5F1C, ATP5F1D, ATP5F1E, ATP5IF1, ATP5MC1, ATP5MC2, ATP5MC3, ATP5ME, ATP5MF, ATP5MF-PTCD1, ATP5MFP1, ATP5MG, ATP5MJ, ATP5MK, ATP5PB, ATP5PD, ATP5PF, ATP5PO, ATP6AP1, ATP6AP1-DT, ATP6AP2, ATP6V0A1, ATP6V0A2,
ATP6V0B, ATP6V0C, ATP6V0CP3, ATP6V0D1, ATP6V0D1-DT, ATP6V0E1, ATP6V0E2, ATP6V0E2-AS1, ATP6V1A, ATP6V1B1-AS1, ATP6V1B2, ATP6V1C1, ATP6V1C2, ATP6V1D, ATP6V1E1, ATP6V1E2, ATP6V1F, ATP6V1G1, ATP6V1G2, ATP6V1G2-DDX39B, ATP6V1H, ATP7B, ATP8A1, ATP8B1, ATP8B1-AS1,
ATP8B2, ATP8B3, ATPAF1, ATPAF2, ATPSCKMT, ATR, ATRAID, ATRN, ATRX, ATXN1, ATXN1L, ATXN2, ATXN2-AS, ATXN2L, ATXN3, ATXN7, ATXN7L1, ATXN7L2, ATXN7L3, ATXN7L3-AS1, ATXN7L3B, AUH, AUNIP, AUP1, AURKA,
AURKAIP1, AURKB, AURKC, AVEN, AVL9, AVPI1, AXDND1, AXIN1, AXIN2, AXL, AZGP1, AZI2, AZIN1, AZU1, B2M, B3GALNT2, B3GALT1-AS1, B3GALT4, B3GALT6, B3GALT9, B3GLCT, B3GNT3, B3GNT4, B3GNT5, B3GNT7,
B3GNT8, B4GALNT1, B4GALNT4, B4GALT1, B4GALT2, B4GALT3, B4GALT4, B4GALT5, B4GALT7, B4GAT1, B4GAT1-DT, B9D1, B9D2, BAALC, BABAM1, BABAM2, BACC1, BACE1, BACH2, BAD, BAG1, BAG2, BAG3, BAG4, BAG5,
BAG6, BAHCC1, BAHD1, BAIAP2, BAIAP2-DT, BAIAP2L1, BAIAP2L2, BAIAP3, BAK1, BAMBI, BANF1, BANP, BAP1, BARD1, BARHL1, BASP1, BATF2, BATF3, BAX, BAZ1A, BAZ1A-AS1, BAZ1B, BAZ2A, BAZ2B, BBC3,
BBIP1, BBLN, BBOF1, BBS1, BBS10, BBS12, BBS2, BBS4, BBS5, BBS7, BBS7-DT, BBS9, BBX, BCAM, BCAN-AS2, BCAP29, BCAP31, BCAR1, BCAR3, BCAS2, BCAS3, BCAS4, BCAT1, BCAT2, BCCIP,
BCDIN3D, BCDIN3D-AS1, BCKDHA, BCKDHB, BCKDK, BCL10, BCL11A, BCL2L1, BCL2L11, BCL2L12, BCL2L13, BCL2L2, BCL2L2-PABPN1, BCL3, BCL6, BCL6B, BCL7A, BCL7B, BCL7C, BCL9, BCL9L, BCLAF1, BCOR, BCORL1, BCR,
BCRP2, BCRP8, BCS1L, BDH1, BDKRB2, BDNF, BDNF-AS, BDP1, BECN1, BEGAIN, BEND3, BEND6, BEST1, BEST3, BET1, BET1L, BEX2, BEX3, BEX4, BFAR, BFSP1, BGLAP, BHLHE40, BHLHE40-AS1, BHLHE41,
BHMT, BICD1, BICD2, BICDL1, BICDL2, BICRA, BICRA-AS2, BICRAL, BIN1, BIN2, BIN3, BIRC2, BIRC3, BIRC5, BIRC6, BIRC7, BISPR, BIVM, BKGD, BLACE, BLCAP, BLM, BLOC1S1, BLOC1S2, BLOC1S3,
BLOC1S4, BLOC1S5, BLOC1S5-TXNDC5, BLOC1S6, BLTP1, BLTP2, BLTP3A, BLTP3B, BLTP3B-DT, BLVRA, BLVRB, BLZF1, BMAL1, BMAL2, BMERB1, BMF, BMI1, BMP1, BMP2K, BMP2K-DT, BMP4, BMP6, BMP8A, BMPR1A, BMPR2,
BMS1, BMS1P4, BMS1P4-AGAP5, BNC2, BNC2-AS1, BNIP1, BNIP2, BNIP3, BNIP3L, BOD1, BOD1L1, BOLA1, BOLA3, BOLA3-DT, BOP1, BORA, BORCS5, BORCS7, BORCS8, BPGM, BPHL, BPIFB2, BPIFB5P, BPNT1, BPNT2,
BPTF, BRAF, BRAP, BRAT1, BRCA1, BRCA2, BRCC3, BRD1, BRD10, BRD2, BRD3, BRD3OS, BRD4, BRD7, BRD8, BRD9, BRF1, BRF2, BRI3, BRI3BP, BRICD5, BRINP2, BRIP1, BRIX1, BRK1,
BRME1, BRMS1, BRMS1L, BROX, BRPF1, BRPF3, BRSK1, BRSK2, BRWD1, BRWD3, BSCL2, BSDC1, BSG, BSN-DT, BST2, BTAF1, BTBD1, BTBD10, BTBD16, BTBD19, BTBD2, BTBD3, BTBD7, BTBD9, BTC,
BTD, BTF3, BTF3L4, BTG1, BTG2, BTG2-DT, BTG3, BTG3-AS1, BTK, BTN2A1, BTN2A2, BTN2A3P, BTN3A2, BTNL12P, BTNL9, BTRC, BUB1, BUB1B, BUB3, BUD13, BUD13-DT, BUD23, BUD31, BUD31P1, BX255925.1,
BX284668.6, BX323046.1, BX539320.1, BYSL, BZW1, BZW1-AS1, BZW2, C10orf105, C10orf143, C10orf88, C10orf88B, C10orf95-AS1, C11orf21, C11orf24, C11orf58, C11orf65, C11orf68, C11orf71, C11orf91, C11orf96, C11orf98, C12orf43, C12orf56, C12orf57, C12orf60,
C12orf76, C14orf119, C14orf39, C14orf93, C15orf40, C15orf61, C16orf46, C16orf46-AS1, C16orf86, C16orf89, C16orf95, C16orf95-DT, C17orf100, C17orf113, C17orf58, C17orf75, C18orf32, C18orf54, C19orf12, C19orf25, C19orf38, C19orf44, C19orf47, C19orf48P, C19orf53,
C19orf67, C19orf73, C19orf81, C19orf84, C1D, C1GALT1, C1GALT1C1, C1GALT1C1L, C1orf105, C1orf116, C1orf122, C1orf146, C1orf159, C1orf174, C1orf198, C1orf210, C1orf216, C1orf220, C1orf226, C1orf35, C1orf50, C1orf52, C1orf53, C1orf56, C1orf74,
C1QBP, C1QL1, C1QL3, C1QL4, C1QTNF1, C1QTNF1-AS1, C1QTNF12, C1QTNF6, C1RL, C1RL-AS1, C2, C20orf144, C20orf203, C20orf204, C20orf96, C21orf58, C21orf91, C22orf23, C22orf39, C22orf46P, C2CD2, C2CD2L, C2CD3, C2CD4B, C2CD4C,
C2CD5, C2orf15, C2orf42, C2orf68, C2orf69, C2orf76, C2orf92, C3, C3orf18, C3orf36, C3orf38, C3orf52, C3orf85, C3orf86P, C4BPB, C4orf33, C4orf36, C4orf46, C5AR1, C5AR2, C5orf15, C5orf22, C5orf24, C5orf34, C5orf47,
C5orf58, C5orf63, C6, C6orf120, C6orf136, C6orf47, C6orf52, C6orf62, C6orf89, C7orf25, C8A, C8B, C8G, C8orf33, C8orf44, C8orf58, C8orf76, C8orf82, C8orf88, C9, C9orf163, C9orf40, C9orf43, C9orf72, C9orf78,
C9orf85, CA11, CA13, CA2, CA4, CA5A, CA5B, CA5BP1, CA8, CA9, CAAP1, CAB39, CAB39L, CABIN1, CABLES1, CABLES2, CABP1, CABP1-DT, CABP4, CABYR, CACFD1, CACHD1, CACNA1A, CACNA1B, CACNA1D,
CACNA1F, CACNA1G, CACNA1H, CACNA2D2, CACNA2D4, CACNB1, CACNB3, CACNB4, CACNG7, CACTIN, CACUL1, CACYBP, CAD, CADM1, CADM4, CAGE1, CALB1, CALB2, CALCA, CALCB, CALCOCO1, CALCOCO2, CALD1, CALM1, CALM2,
CALM3, CALR, CALR3, CALU, CALY, CAMK1, CAMK2B, CAMK2D, CAMK2G, CAMK2N1, CAMKK1, CAMKK2, CAMKMT, CAMKV, CAMLG, CAMSAP1, CAMSAP2, CAMSAP3, CAMTA1, CAMTA2, CAND1, CAND2, CANT1, CANX, CAP1,
CAP1P2, CAPG, CAPN1, CAPN1-AS1, CAPN10, CAPN10-DT, CAPN12, CAPN14, CAPN15, CAPN2, CAPN5, CAPN7, CAPNS1, CAPRIN1, CAPRIN2, CAPS2, CAPZA1, CAPZA2, CAPZB, CARD10, CARD14, CARD19, CARD8, CARD9, CARF,
CARHSP1, CARHSP1-DT, CARM1, CARMIL1, CARMIL2, CARMIL2P1, CARNS1, CARS1, CARS2, CASC11, CASC2, CASC3, CASD1, CASK, CASKIN1, CASKIN2, CASP10, CASP2, CASP3, CASP4, CASP6, CASP7, CASP8, CASP9, CAST,
CASTOR1, CASTOR3P, CASZ1, CAT, CATIP-AS1, CATSPER2P1, CATSPERD, CATSPERE, CATSPERG, CATSPERT, CAV1, CAV2, CAV2-DT, CAVIN3, CBFA2T2, CBFB, CBL, CBLB, CBLC, CBLL1, CBLL1-AS1, CBLN3, CBR1, CBR3-AS1, CBR4,
CBX1, CBX2, CBX3, CBX3P2, CBX4, CBX5, CBX6, CBX7, CBX8, CBY3, CC2D1A, CC2D1B, CC2D2B, CCAR1, CCAR2, CCBE1, CCDC102B, CCDC106, CCDC107, CCDC110, CCDC112, CCDC116, CCDC117, CCDC12, CCDC121,
CCDC122, CCDC124, CCDC125, CCDC126, CCDC127, CCDC13, CCDC13-AS1, CCDC13-AS2, CCDC134, CCDC137, CCDC138, CCDC14, CCDC142, CCDC144CP, CCDC144NL, CCDC148, CCDC15, CCDC150, CCDC152, CCDC157, CCDC159, CCDC162P, CCDC163, CCDC167, CCDC169,
CCDC169-SOHLH2, CCDC171, CCDC174, CCDC175, CCDC18, CCDC180, CCDC181, CCDC183, CCDC184, CCDC186, CCDC191, CCDC192, CCDC194, CCDC22, CCDC24, CCDC25, CCDC28A, CCDC28A-AS1, CCDC28B, CCDC30, CCDC32, CCDC34, CCDC38, CCDC40, CCDC43,
CCDC47, CCDC51, CCDC57, CCDC59, CCDC6, CCDC61, CCDC62, CCDC63, CCDC66, CCDC68, CCDC69, CCDC7, CCDC71, CCDC71L, CCDC74BP1, CCDC77, CCDC8, CCDC80, CCDC82, CCDC83, CCDC85A, CCDC85C, CCDC86, CCDC87, CCDC88A,
CCDC88B, CCDC88C, CCDC88C-DT, CCDC9, CCDC90B, CCDC91, CCDC92, CCDC92B, CCDC93, CCDC97, CCDC9B, CCER1, CCER2, CCHCR1, CCK, CCKBR, CCL15, CCL16, CCL20, CCL25, CCL27, CCM2, CCM2L, CCN1, CCN2,
CCN5, CCNA2, CCNB1, CCNB1IP1, CCNB2, CCNC, CCND1, CCND2, CCND3, CCNDBP1, CCNE1, CCNE2, CCNF, CCNG1, CCNG2, CCNH, CCNI, CCNJ, CCNJL, CCNK, CCNL1, CCNL2, CCNO, CCNO-DT, CCNP,
CCNQ, CCNT1, CCNT2, CCNY, CCNYL1, CCP110, CCPG1, CCR10, CCR5AS, CCRL2, CCS, CCSAP, CCSER2, CCT2, CCT3, CCT4, CCT5, CCT6A, CCT6B, CCT6P1, CCT6P3, CCT7, CCT8, CCZ1, CCZ1B,
CCZ1P1, CD101-AS1, CD151, CD163L1, CD164, CD19, CD22, CD24, CD27-AS1, CD274, CD276, CD2AP, CD2BP2, CD300LG, CD320, CD33, CD37, CD3D, CD3G, CD40, CD46, CD46P1, CD55, CD58, CD59,
CD63, CD63-AS1, CD68, CD69, CD72, CD74, CD81, CD8A, CD99, CD99L2, CD99P1, CDA, CDADC1, CDAN1, CDC123, CDC14A, CDC14B, CDC16, CDC20, CDC20-DT, CDC20B, CDC23, CDC25A, CDC25B, CDC25C,
CDC26, CDC27, CDC34, CDC37, CDC37L1, CDC37L1-DT, CDC40, CDC42, CDC42BPA, CDC42BPG, CDC42EP1, CDC42EP2, CDC42EP4, CDC42SE1, CDC42SE2, CDC45, CDC50A, CDC5L, CDC6, CDC7, CDC73, CDCA2, CDCA3, CDCA4, CDCA5,
CDCA7, CDCA7L, CDCA8, CDH1, CDH13, CDH13-AS2, CDH22, CDH23, CDH24, CDH5, CDHR2, CDHR3, CDHR5, CDIN1, CDIP1, CDIPT, CDIPTOSP, CDK1, CDK10, CDK11A, CDK11B, CDK12, CDK13, CDK16, CDK17,
CDK18, CDK19, CDK2, CDK20, CDK2AP1, CDK2AP2, CDK3, CDK4, CDK5, CDK5R1, CDK5RAP1, CDK5RAP2, CDK5RAP3, CDK6, CDK6-AS1, CDK7, CDK8, CDK9, CDKAL1, CDKL3, CDKL4, CDKL5, CDKN1A, CDKN1B, CDKN1C,
CDKN2AIP, CDKN2B, CDKN2C, CDKN2D, CDNF, CDO1, CDR2, CDR2-DT, CDR2L, CDRT15P3, CDS1, CDS2, CDT1, CDV3, CDYL, CDYL-AS1, CEACAM1, CEACAM16-AS1, CEACAM7, CEBPA, CEBPA-DT, CEBPB, CEBPB-AS1, CEBPD, CEBPG
